# STAT2 (signal transducer and activator of transcription 2)

Organism: Homo sapiens
Source: ChEA3 tissue library, breast
Content: genes co-expressed with the factor in samples of this tissue

Co-expressed genes (300):
TRANK1, BTN3A3, SAMD9L, XAF1, APOL1, PARP9, DHX58, IFI44L, NLRC5, MX2, HERC2P2, SHFL, PARP14, APOL2, RNF213, C1S, IFI44, LGALS9, TRIM22, RBM6, MMP2, THBS2, AHSA2P, CTSK, LENG8,
SLCO2B1, AEBP1, EPSTI1, CD74, MX1, COL1A1, COL1A2, COL6A1, STAT6, RBM5, PARVG, C1RL, CYBC1, STAT1, TAPBP, VPS39, OAS1, FMNL3, WSB1, DDX17, CALCOCO1, PHF11, TCF4, IGKC, SP100,
C1R, SLAMF8, DGLUCY, OAS2, PDGFRA, ADAMTS2, CCNL2, PDGFRB, GABBR1, COL5A2, MLLT6, HLA-DRA, APOL3, HLA-F, COL6A2, NPIPA1, IKBKB, SRRM2, ITGAX, TYMP, SLC35E2B, EHBP1L1, DCAF8, EZH1, TMEM119,
COL3A1, TTLL3, TMEM198B, NPIPB5, PLCB2, HLA-DPA1, IFITM1, HELZ2, CRISPLD2, DERL3, N4BP2L2, NISCH, VASH1, PRRX1, C1QC, GFOD3P, RSRP1, GSDMD, ZNF587, ARAP1, TBC1D2B, CMPK2, NOD1, NID1, DDX60L,
SZT2, CTSO, COL16A1, DOCK8, NLRP1, HLA-DQB1, NCKAP1L, ALOX5, CILP, GOLGA8N, SYNGAP1, ZNF83, SERPING1, RCN3, SERPINF1, JAK3, FCGR2C, UBE2L6, ZNF767P, IRF9, TAP1, APOE, TPCN1, PML, CIITA,
HLA-DRB1, SUSD6, NEK9, HLA-DMA, GBP4, EFEMP2, LUM, TMEM176B, LPAR6, OAS3, TRAF5, OGT, FGF7, ANKRD10, JCAD, CHKB, SH3PXD2B, C1QB, ARHGEF1, CUL9, IGLC2, ECHDC2, CLEC11A, PCED1A, ARHGAP1,
LAMA4, MYO9B, CTHRC1, MICAL1, HLA-DMB, SLC15A3, GBP5, SPARC, PCGF3, CSF1R, TNFRSF14, ZNFX1, SAMHD1, KMT2D, TSHZ3, COL6A3, AKAP13, FCGRT, CCR5, HERC2P9, GBP2, MXRA8, CCDC88B, STAB1, ADA2,
BGN, CIRBP, DCN, HLA-E, CFLAR, PARP6, CIMAP1B, DTX3L, FPR3, MBD6, DMTF1, DNHD1, STK36, ZNF160, WASH5P, MTMR9LP, H6PD, ISLR, NPIPB4, FCGR3A, EMILIN1, HLA-DOA, FAP, ZNF266, TNFSF10,
ENGASE, KLHL3, ZNF862, JMJD7-PLA2G4B, RNASET2, GIGYF1, SLC12A7, STING1, GOLGA3, ITGBL1, ZNF655, IL10RA, CCDC57, ARHGAP30, GLT8D2, DNAH1, ANTXR1, CSAD, PPP6R2, PLEKHO2, PCOLCE, SPG11, CDH11, SFRP2, ADAM28,
INTS3, ARID1B, MUM1, CXCL9, P4HA3, IRF8, TTC14, OLFML2B, PHLDB1, HLA-C, IRF7, R3HDM2, SLFN5, HDAC7, AKNA, AP000347.2, SELENOM, LRRC15, IFITM3, HDAC6, IFI6, PLAAT4, SH3BP2, IGHG1, AMY2B,
RP11-206L10.2, IL1R1, ZNF276, RSAD2, C1QTNF5, GPNMB, MYO1F, IGKV4-1, ATM, PARP10, NFATC4, COL5A1, IGFBP7, MARF1, SP110, LBH, SSC5D, CLK1, ZEB2, TRIM56, KIAA1217, SPI1, IFI35, IL16, CLEC2D,
GTF2IRD2B, TRAF3IP3, FCGR2B, IGHM, ZNF783, SNRNP70, ARHGEF7, CD53, ADAM12, DPP4, AGAP6, VCAM1, CYTH4, MCF2L, HECTD4, SELENOP, RP11-384K6.6, LZTR1, MXRA5, RERE, ARHGAP27, PHF21A, ZNF337, TRIM69, LILRB4
